regulation of interleukin-23 production
Mus musculus, Gene Ontology annotations

Any process that modulates the frequency, rate, or extent of interleukin-23 production.

Identifier: GO:0032667
Synonyms: regulation of IL-23 biosynthetic process; regulation of IL-23 production
Parent terms: is a regulation of cytokine production
Regulates: regulates interleukin-23 production
Child terms with annotated genes: negative regulation of interleukin-23 production (2); positive regulation of interleukin-23 production (7)
Aspect: biological process
Evidence codes: IDA direct assay

Genes annotated directly (1):
- Tgfb1 (transforming growth factor, beta 1): involved in, IDA PMID:18368049

Further genes annotated to more specific terms (9):
Il17a Plcg2 Ifng Myd88 Csf2 Tlr4 Clec7a Rac1 Il17ra
